cholesterol 7-alpha-monooxygenase activity (GO:0008123)
Homo sapiens, miEAA, GO Annotations indirect mature

microRNAs (4):
hsa-miR-122-5p hsa-miR-335-5p hsa-miR-422a hsa-miR-92a-3p
